# Splenomegaly

Organism: Homo sapiens
Source: Harmonizome dataset CTD Gene-Disease Associations
Set type: disease
Association: gene-disease associations by manual literature curation
Measurement: association by literature curation

Abnormal increased size of the spleen. (Human Phenotype Ontology, HP_0001744)

Genes (949):
APOE BDKRB1 OCLN AHR CYP1A2 PEPD OVAAL TNF IL6 CAT IGF1 IFNG IL1B DDIT3 HMOX1 GSTM1 NOS2 ALB GSTP1 JUN NQO1 MYC HSPA1A RPS19 BCL2
CASP3 GSR MAPK1 IL2 CDKN1A DUSP1 IL10 FOS S100A9 CCL2 POR IL4 RELA CYP1A1 ABCC2 UCHL1 MAPK3 GCLC CDC25B SLC39A8 GPX1 G6PD CASP9 HSP90B1 TP53
NAT1 CYP3A4 CTSB BAX CXCL8 ICAM1 ABCB1 CCND1 CYP2E1 TNFSF10 BMP4 GADD45A NFE2L2 PARP1 HSP90AA1 CP BID HSPA5 MT1A GCLM HSPD1 AKT1 MAPK14 TGFB1 SLC30A1
CCNG1 MARCKS PTGS2 ABCC1 ABCC3 PHB1 PSMB1 ALDH1A1 ARHGDIA DAB2 CCNE1 SLC3A2 RB1 ABCC4 CYP1B1 GBP2 EPHX1 CASP2 NFKB1 CSF2 ATF3 S100A8 EGR1 FAS HSPA8
CDKN2A VEGFA HPRT1 CFLAR GAPDH GDF15 CCNB2 STAT1 JAK1 IHH ATP5F1B CXCL2 HSPA1B HRAS RPL28 USPL1 CEBPB CDKN3 XIAP SGK1 MMP2 ODC1 F3 FADS2 STAR
CCND2 IL12A ACHE LCN2 NR3C1 ID2 MAPK8 TF FGA NFKBIA GPX4 IFNGR1 ALAS2 FOSL1 INSR MAPK9 THY1 AIFM1 SLC2A3 HSD3B1 GSTA2 FKBP5 CD86 WNK1 TXNRD1
CDK2 SERPINE1 GLRA3 IL12B DAP3 GADD45G SOD1 ITGB3BP UGT1A1 COL18A1 PRKCA BNIP3 SOD2 GSTT1 EIF2A DDX5 WEE1 ANXA2 LRRFIP1 APEX1 S100A10 ITIH4 FNBP1 RIOK3 CTNNB1
H2AX SULT1A1 AKT2 MAP2K2 SLC22A7 ABHD4 AGRN ATP7B ANGPTL4 CLU ALOX12 KRT8 EGFR ANXA1 CASP7 IFITM3 PGM1 GPX3 CASP8 TGFB2 BAG3 PTP4A1 MAP2K6 DPP4 HSD17B4
CDKN1B ESD MDM2 ACO2 DNAJA1 ENTPD5 EIF4A2 CRYAB ABCG2 EIF4A1 CDK4 ENO1 GSTA1 SELENOW TRIB3 GHR VCAM1 BTG2 ATF4 ACTB FGB C3 SLC1A2 GSN P4HA1
HBB ORM1 ATF2 ALDOA NINJ1 PRL SQSTM1 APP PSMB8 ITGB5 MCM2 BCL2L1 PC EIF2S1 ACADM GSS EIF2AK3 HIF1A PSMB9 TSC2 CCL11 STAT3 SFTPB OGDH DNAJB1
MBP FN1 NFIX IL23A PNISR NR1I2 GNAS CTH SOD3 SLC22A6 MT2A PRDX2 BIRC3 MPO ATF5 IGFBP5 CCL5 GSTM2 P2RX2 ETS2 CAMK2G CALR RORA CKM PM20D2
DCTN3 TJP3 GSK3B ZWINT MTHFD2 MMP9 CCN2 TIMP3 RAD51 CAPNS1 ACOT1 ALDH6A1 ZFAND2A SPP1 CYP11A1 TIMP1 MAPRE1 THBS1 ID3 ADM F10 ARAF SRSF7 RPS20 TKT
CHUK TUBB XDH TPMT IFITM2 BCL2L11 PRDX1 UGCG ASS1 CCNH AR MCL1 HERPUD1 CPA5 SELENBP1 EFNB1 PPP1CB CD48 SRSF3 C8B ANP32E PTPRO TMPO PPP1R15A SERPINC1
IL1RN NABP1 ACVR1B CCNB1 COL1A1 CDC34 PLAAT3 NDRG1 CALM1 ASL ST13 AK3 RPS2 IFI44 TERF1 PKLR GSTO1 HSPB1 ERN1 RPS3A COL6A2 PCK1 CXCL10 CXCR4 TTR
MT3 XBP1 AKR1B1 SLC7A5 UQCRC1 EIF3B MAP4K4 MAP3K7 HTRA2 LY96 RPL23 TPM2 E2F1 ERBB2 CYCS FST ENO2 GSTM3 PCNA CDK5 ISLR SERINC3 STOM DBN1 SHMT2
HIGD1A TCEAL1 FGG CCL3 SERPINA1 CAV1 GLDC KLF9 PGRMC1 PLN TEX261 CLPTM1 CHORDC1 IGF1R S100A6 EPAS1 LAMC1 PSMD12 CKB IL1A TSHB ELOVL6 AKR7A3 CREM TRAFD1
IRF9 LY6E PLS3 C9 PDLIM7 CYP7A1 PTPN6 ZFP36L2 CSRP3 MAFK USP18 TNFRSF1B PITPNB PRMT1 TNFAIP8 ITIH3 HUS1 TIA1 H3-3B JUP SORT1 CALD1 SRSF2 DNAJB9 IFRD1
IL13 NAMPT PRDX6 PTGIS FKBP11 UBE2C F2 HDAC7 SPATS2L USP2 TTL CSNK1A1 RBM3 YWHAG GRB10 CD59 SLC40A1 AURKA GSTA4 CDH2 ZFP36 TNS1 RBBP4 CAMK2D NR2F1
CEBPA CBR1 CYP2U1 TRADD INHBA PIK3CD HSD17B3 SRM PTTG1 LUM EEF1G IGFBP3 HMGB1 CSRP1 AQP1 TK1 TAGLN RPS18 PTPRF PSMA2 BAG1 SLC6A9 GNAI2 FMO5 ANGPT1
PTCH1 SAA1 KTN1 NAT2 AP2M1 POU3F1 PHACTR2 TNFRSF1A LCK IL1R1 NOS3 MVP HTRA1 MAP2K4 HTATIP2 NFIA PPARG CXCL1 ACER2 LOX KLF6 NAP1L1 CGA CRP FSHB
G6PC1 PRNP MKI67 S1PR1 RFC3 KIF1B RELN NR2F2 RPS13 SUV39H1 CNP SIVA1 SP100 ZCCHC2 SLC48A1 HNRNPA2B1 PNPLA2 GSTK1 COL6A1 PIK3R1 LTB RTN4 ATP7A EIF5A DDAH1
JUNB ACOT2 HSPA9 BLVRA DNASE1 IL5 HSPH1 BAD VASP YWHAE OGG1 LDHA GRIN1 PIK3R2 KCNAB1 ELANE GLUL PYGL IL15 GJA1 LPIN1 ITGB1 VNN1 ARL6IP1 TNRC6A
HSD11B2 GPX2 RARA EPHX2 ARNT IDH3B KRT18 SMAD5 DPT MAPK4 BAZ1B CCAR1 RAC1 RPSA JAK2 MCM7 ZNF676 ETHE1 GTF2H1 NREP NDUFS5 SPTBN1 ZMYND8 FABP1 GADD45B
TLR2 BIRC2 KITLG ITGA6 PIR KPNA2 ID1 IFI44L TUBB4B MAPK8IP1 CFD MYCN EIF5 CCN1 RRM2 IRS1 SLC12A2 GLRX ITGAM PMS1 GPM6A SRXN1 PRDM2 MCF2 SEMA3D
NFKB2 UBC CBR3 SOX4 CHAC1 VWF HDC MGST1 HSPB8 PSEN1 TUBB3 MYL9 FMR1 NFYA MGAT2 ACOT4 ATIC MAP2K7 ADAM10 TAC1 PDIA4 STIP1 CYP3A5 LIPC FBP1
ANXA4 CHEK2 DIO1 PEA15 BTF3 ME1 BAK1 RAD50 SPINK4 EIF4EBP1 CYP2B6 HINT1 SIRT2 CUL3 PNN CSNK2B PASK TRIM24 PLAC8 VEGFC MT1X TUBA1A C1S MAG SCN1B
ATF6 HNRNPR ALDOC MYO6 CD55 MEX3B ABCC5 TPR CARHSP1 NUPR1 PTGS1 GPNMB PLG PLPP3 EGF UFD1 DHX9 MERTK UBE2L3 PPRC1 ZYX ADAMTS5 BCL2A1 EZR AKR1A1
BHMT TGFBI THBD C7 SPC24 PZP SQOR IGFBP1 SAT1 NR1I3 GRN NCOA2 GJB1 AHSP POLL CST7 GAS7 ERLIN2 DACT1 CLGN LSR UBE2N PSMD4 LY6G6C S100B
MCM4 ATM NPR1 NPM1 MSH2 PRKAA1 DAXX GRINA HEPH PCOLCE RHOQ BAAT CST6 SCARB1 DNAJB4 SLC5A5 HSPA4 IMPDH2 NNMT USP14 PPP3R1 IL17RB GBP1 RET TNFRSF17
PPAT EIF4B CXCL9 ABHD2 MCM5 HCK UPK3A ACE MTMR2 TIMP2 ENDOU UCP2 FABP5 MAPK11 HDAC3 CAMKK2 CBX5 HSDL2 MFAP4 CDKN2B TNFAIP6 TPI1 SERPINB2 VLDLR SLC11A2
RIPK2 CRK PSMC6 SDS COL8A1 CAPRIN1 GLI1 TUBA1B BIN1 COL1A2 UNG CXCL12 TNFRSF10B GCK HSF1 ATP1A1 ALDH2 CBL AGT SLC46A1 FBLN5 S100A4 ACAA1 EHHADH CREB1
GSK3A NFIC DLG1 GFAP SMAD2 HDAC1 APOOL FDX2 PFDN4 KMT2B IK BLTP3B OTC IFNGR2 CCNC HLA-B CDK1 TM4SF1 PSMC3 ETFB HES1 GAD1 KLF4 FOXO1 G0S2
PLIN2 SELENOP TSC22D3 DNAJA2 TTC3 TREX1 YWHAQ LSP1 EIF2AK1 MGP CCL1 VWA1 NMBR RRAS2 C4B EIF3M COL4A4 NT5DC2 ABHD17A EIF4G1 PDLIM1 HYOU1 GPAT3 H2AC6 MCM6
CYP19A1 LMNA PTPMT1 SLCO1B3 RPL13 GRIN2A SH3GLB2 RHOT2 MED16 NELFA TMEM106A PEX7 ADTRP A2M GOT1 EEF2 TXNRD2 GOT2 ATP6V1A PHYH ENPP1 PSME1 NPC2 CDKN1C FMO1
TSC22D1 EIF2AK2 TXNL1 PEX11A SIK1 SULT1B1 ADPGK CCDC82 GKAP1 GPAT4 EARS2 PRLR CARD9 F2R CD247 FGFR1 QTRT1 CCNE2 AK1 FLT1 FMO2 PHEX DNAJB6 RACK1 IFITM1
ZBTB16 PGD CASP12 HMGCS2 PDIA3 AQP3 MAP2K1 OAT KIFC1 CTSL MITF BACH1 IGFBP7 STUB1 HAP1 VPS36 MRPL2 STARD10 BMP2 LAPTM4B AGPAT5 CXCL11 PLK4 CAPG BTG3
SFRP1 HEMK1 ADORA1 CD36 USP25 TMEM63A FARSA OGFR PRELP TCIRG1 GALNT11 MOG EPB41L3 PLEKHO2 FBLN1 FKBP1A IER2 FAT1 BARD1 TFF3 PAICS AHCY IL7 PON1 APOA1
PLAT IL18 PDGFA CLK1 IGF2R PGF NUF2 ROCK1 HIF1AN SMIM14 TRPC4 PPARD MFAP5 MTR GAK LIMS2 DR1 COL11A2 TMX4 DHRS4 SERPING1 CFL2 NRAS LGALS3

Link: http://ctdbase.org/detail.go?type=disease&acc=MESH:D013163
